# PAK4 (p21 (RAC1) activated kinase 4)

Organism: Homo sapiens
Source: PTMsigDB
Category: kinase substrate sites curated by PhosphoSitePlus

Substrates and sites (18):
- PXN (paxillin): S272
- TH (tyrosine hydroxylase): S71
- CTNNB1 (catenin beta 1): S675
- ITGB5 (integrin subunit beta 5): S759; S762
- MZF1 (myeloid zinc finger 1): S27
- WASL (WASP like actin nucleation promoting factor): S484; S485
- STMN2 (stathmin 2): S50
- SNAI2 (snail family transcriptional repressor 2): S254; S158
- NFE2L2 (NFE2 like bZIP transcription factor 2): T369
- LIMK1 (LIM domain kinase 1): T508
- ESR1 (estrogen receptor 1): S305
- PAK4 (p21 (RAC1) activated kinase 4): S474
- TP53 (tumor protein p53): S215
- RUNX1 (RUNX family transcription factor 1): T207
- RAN (RAN, member RAS oncogene family): S135
- ITGB1BP1 (integrin subunit beta 1 binding protein 1): S10
- ARHGEF2 (Rho/Rac guanine nucleotide exchange factor 2): S885
- FH (fumarate hydratase): S46
